# MYOG_myocyte_mm9_1 (part 3 of 3)

Organism: Mus musculus (genes given as human orthologs)
Source: Harmonizome dataset ENCODE Transcription Factor Binding Site Profiles
Set type: transcription factor binding site profile
Association: gene-transcription factor binding site profile associations by binding of transcription factor near transcription start site of gene in cell line
Measurement: transcription factor DNA-binding by ChIP-seq

Genes, continued:
PYGM, PYGO2, PYROXD1, QPCT, QPCTL, QRFP, QRICH1, QSER1, QSOX2, QTGAL, QTRT1, QTRT2, R3HCC1L, R3HDM1, R3HDM4, R3HDML, RAB10, RAB11A, RAB11FIP1, RAB11FIP2, RAB11FIP3, RAB11FIP5, RAB12, RAB17, RAB18,
RAB1A, RAB21, RAB22A, RAB23, RAB28, RAB2A, RAB2B, RAB30, RAB31, RAB33B, RAB34, RAB35, RAB3A, RAB3GAP1, RAB3GAP2, RAB3IL1, RAB3IP, RAB40B, RAB43, RAB44, RAB5A, RAB5B, RAB5C, RAB5IF, RAB6A,
RAB8A, RABEP1, RABGAP1, RABGGTA, RABGGTB, RABL2A, RABL6, RAC2, RAD1, RAD17, RAD18, RAD21, RAD23A, RAD23B, RAD50, RAD51AP1, RAD51C, RAD51D, RAD54L2, RADIL, RAE1, RAF1, RAI1, RAI14, RALA,
RALB, RALBP1, RALGAPA1, RALGAPA2, RALGPS1, RALGPS2, RALY, RAMP1, RAMP2, RANBP1, RANBP2, RANBP3, RANBP6, RANBP9, RANGAP1, RAP1A, RAP1B, RAP1GDS1, RAP2A, RAP2B, RAPGEF1, RAPGEF3, RAPGEFL1, RAPH1, RAPSN,
RARA, RASA1, RASA3, RASAL2, RASGEF1A, RASIP1, RASL11A, RASSF3, RASSF7, RB1, RB1CC1, RBAK, RBBP6, RBBP7, RBCK1, RBFOX2, RBL1, RBL2, RBM14, RBM15, RBM15B, RBM17, RBM18, RBM20, RBM24,
RBM25, RBM3, RBM33, RBM38, RBM39, RBM45, RBM48, RBM4B, RBM7, RBMS1, RBMXL1, RBP7, RBPJ, RBPJL, RBPMS2, RBSN, RBX1, RC3H1, RCAN1, RCAN3, RCBTB1, RCBTB2, RCC2, RCCD1, RCE1,
RCHY1, RCL1, RCN1, RCN2, RCOR1, RCOR2, RCOR3, RDH10, RDH14, RDH5, RECQL4, REEP2, REEP3, REEP5, REL, RELA, RELCH, RELL1, REM1, REPIN1, REPS1, RER1, RERE, RESF1, RETREG1,
RETREG2, RETREG3, REV1, REV3L, REX1BD, REXO2, REXO4, RFC1, RFC4, RFFL, RFK, RFLNB, RFNG, RFX1, RFX2, RFX3, RFX4, RFX7, RFXAP, RGCC, RGL2, RGMA, RGMB, RGS11, RGS14,
RGS2, RGS7, RHBDD1, RHBDD3, RHBDF1, RHBDF2, RHEB, RHOB, RHOBTB1, RHOBTB2, RHOC, RHOD, RHOF, RHOG, RHOJ, RHOQ, RHOT1, RHOT2, RHOU, RHPN1, RIC1, RIC8A, RICTOR, RILP, RIMBP3,
RIMOC1, RIN1, RIN3, RING1, RINT1, RIOK1, RIOK2, RIOK3, RIOX1, RIOX2, RIPK1, RIPK2, RIPOR1, RIPOR2, RIPOR3, RIPPLY1, RIT1, RITA1, RMC1, RMDN1, RMDN2, RMDN3, RMI1, RMI2, RMND1,
RMND5A, RMND5B, RMRP, RNA45S5, RNASEH1, RNASEH2B, RNASEH2C, RNASEK, RNASEL, RND1, RND2, RND3, RNF103, RNF11, RNF115, RNF121, RNF122, RNF123, RNF126, RNF13, RNF138, RNF139, RNF14, RNF141, RNF145,
RNF146, RNF149, RNF157, RNF166, RNF167, RNF182, RNF185, RNF187, RNF19A, RNF19B, RNF214, RNF217, RNF25, RNF31, RNF38, RNF39, RNF41, RNF44, RNF6, RNF7, RNF8, RNFT1, RNFT2, RNMT, RNPC3,
RNPEP, RNPEPL1, RNPS1, RNU11, RNU12, RO60, ROBO1, ROBO2, ROCK1, ROCK2, ROGDI, ROMO1, ROPN1L, RORC, RP9, RPA1, RPAP3, RPE, RPF2, RPGRIP1L, RPIA, RPL10A, RPL13A, RPL14, RPL15,
RPL17, RPL18, RPL19, RPL21, RPL22, RPL27, RPL3, RPL30, RPL35, RPL35A, RPL36, RPL36AL, RPL37, RPL41, RPL5, RPL7, RPL8, RPL9, RPLP0, RPN2, RPP14, RPP21, RPP25, RPP25L, RPP38,
RPRD1B, RPRD2, RPS10, RPS15, RPS17, RPS18, RPS19, RPS19BP1, RPS20, RPS21, RPS27A, RPS3A, RPS6, RPS6KA2, RPS6KA4, RPS6KA5, RPS6KB1, RPS6KB2, RPS6KC1, RPS8, RPTOR, RPUSD2, RPUSD4, RRAD, RRAGA,
RRAGC, RRAGD, RRAS2, RRBP1, RREB1, RRM2, RRM2B, RRN3, RRP1, RRP15, RRP1B, RRP36, RRP7A, RRP8, RRP9, RRS1, RSAD1, RSBN1, RSBN1L, RSF1, RSPO2, RSRC1, RTCA, RTKN, RTKN2,
RTN3, RUBCN, RUFY1, RUFY2, RUFY3, RUNDC1, RUNDC3A, RUNX1, RUNX2, RUNX3, RUSC2, RUVBL2, RWDD1, RWDD3, RXFP3, RXFP4, RXRG, RXYLT1, RYK, RYR1, RYR3, S100A10, S100A4, S100PBP, SAAL1,
SAC3D1, SACK1A, SACK1D, SACK1H, SACM1L, SAFB, SAFB2, SAMD1, SAMD10, SAMD4A, SAMD8, SAMM50, SAMTOR, SANBR, SAP130, SAP30, SAP30L, SAPCD2, SAR1A, SAR1B, SARAF, SARNP, SARS2, SART3, SATB2,
SAV1, SAYSD1, SBF1, SBF2, SBK1, SBK2, SBNO1, SBNO2, SC5D, SCAF4, SCAF8, SCAI, SCAMP1, SCAMP2, SCAMP4, SCAMP5, SCAND1, SCARB2, SCARF2, SCCPDH, SCD, SCD5, SCFD1, SCG2, SCG5,
SCGB1C1, SCIMP, SCLT1, SCLY, SCMH1, SCN1B, SCN4A, SCN5A, SCO1, SCP2, SCPEP1, SCRIB, SCRN1, SCRT1, SCRT2, SCT, SCX, SCYL3, SDC1, SDC4, SDCBP, SDCCAG8, SDE2, SDF2, SDF2L1,
SDF4, SDHA, SDHAF1, SDHAF2, SDHAF3, SDHB, SEC11A, SEC11C, SEC13, SEC14L1, SEC14L2, SEC16A, SEC16B, SEC22B, SEC22C, SEC23B, SEC23IP, SEC24A, SEC24B, SEC24D, SEC31A, SEC61A1, SEC61A2, SEC61B, SEC62,
SEC63, SECISBP2, SECISBP2L, SEH1L, SEL1L, SELENOF, SELENOI, SELENOM, SELENOO, SELENOS, SELENOT, SELENOW, SEMA3C, SEMA3D, SEMA3F, SEMA4B, SEMA4C, SEMA4D, SEMA5A, SEMA6A, SEMA6B, SEMA6D, SEMA7A, SENP1, SENP3,
SENP5, SENP6, SENP7, SEPSECS, SEPTIN1, SEPTIN10, SEPTIN11, SEPTIN2, SEPTIN4, SEPTIN7, SEPTIN8, SERAC1, SERBP1, SERF1A, SERF2, SERGEF, SERINC2, SERINC3, SERPINA6, SERPINB1, SERPINB6, SERPINB9, SERPINE2, SERPINF1, SERPINH1,
SERTAD1, SERTAD2, SERTAD3, SERTAD4, SESN1, SESTD1, SETD1A, SETD2, SETD4, SETD5, SETD6, SETD7, SETX, SEZ6L2, SF1, SF3A1, SF3A2, SF3A3, SFI1, SFMBT1, SFPQ, SFR1, SFSWAP, SFT2D2, SFT2D3,
SFXN3, SFXN5, SGCB, SGCD, SGF29, SGK2, SGMS1, SGO1, SGPP1, SGPP2, SGSH, SGSM2, SGSM3, SGTB, SH2B1, SH2B2, SH2B3, SH2D3C, SH2D4A, SH2D4B, SH3BGR, SH3BGRL2, SH3BGRL3, SH3BP1, SH3BP2,
SH3BP5, SH3GL1, SH3GLB1, SH3GLB2, SH3PXD2A, SH3PXD2B, SH3RF1, SH3RF3, SHARPIN, SHB, SHF, SHISA2, SHISA4, SHISA8, SHISAL1, SHLD2, SHMT1, SHOC2, SHPRH, SIAH1, SIAH2, SIGLEC15, SIK1, SIK2, SIK3,
SIKE1, SIL1, SIM2, SIMC1, SIN3A, SINHCAF, SIPA1L1, SIRAL1, SIRAL2, SIRT1, SIRT7, SIVA1, SIX1, SIX4, SIX5, SKI, SKIC8, SKIDA1, SKIL, SKOR1, SKP1, SKP2, SLA, SLAIN2, SLBP,
SLC10A7, SLC11A2, SLC12A2, SLC12A6, SLC12A7, SLC12A8, SLC12A9, SLC16A1, SLC16A3, SLC17A4, SLC17A5, SLC17A7, SLC19A1, SLC1A4, SLC1A5, SLC22A15, SLC22A23, SLC22A4, SLC22A5, SLC23A2, SLC25A10, SLC25A11, SLC25A15, SLC25A17, SLC25A18,
SLC25A19, SLC25A22, SLC25A23, SLC25A24, SLC25A26, SLC25A28, SLC25A29, SLC25A3, SLC25A30, SLC25A32, SLC25A33, SLC25A34, SLC25A35, SLC25A36, SLC25A39, SLC25A4, SLC25A40, SLC25A42, SLC25A46, SLC25A5, SLC25A51, SLC26A11, SLC26A6, SLC27A1, SLC27A3,
SLC27A4, SLC29A1, SLC29A2, SLC29A3, SLC2A13, SLC2A4, SLC2A5, SLC2A6, SLC30A1, SLC30A5, SLC30A9, SLC31A2, SLC33A1, SLC34A1, SLC35A1, SLC35A3, SLC35A4, SLC35A5, SLC35B1, SLC35B3, SLC35B4, SLC35D1, SLC35D4, SLC35E2A, SLC35E4,
SLC35F5, SLC35G1, SLC35G3, SLC35H1, SLC36A1, SLC37A2, SLC37A3, SLC37A4, SLC38A1, SLC38A12, SLC38A2, SLC38A6, SLC38A9, SLC39A10, SLC39A13, SLC39A6, SLC39A8, SLC39A9, SLC41A1, SLC41A2, SLC41A3, SLC43A1, SLC44A1, SLC44A4, SLC46A1,
SLC46A3, SLC48A1, SLC49A4, SLC4A11, SLC4A2, SLC4A3, SLC4A7, SLC4A8, SLC50A1, SLC52A2, SLC52A3, SLC5A11, SLC5A3, SLC5A6, SLC60A1, SLC61A1, SLC66A1, SLC66A3, SLC68A1, SLC6A6, SLC6A9, SLC71A1, SLC7A1, SLC7A2, SLC7A4,
SLC7A5, SLC7A6OS, SLC9A1, SLC9A2, SLC9A5, SLC9A7, SLC9A8, SLC9A9, SLC9D1, SLCO5A1, SLF2, SLK, SLTM, SLX4IP, SLX9, SMAD1, SMAD3, SMAD5, SMAD6, SMAD7, SMAGP, SMAP1, SMAP2, SMARCA4, SMARCA5,
SMARCAD1, SMARCB1, SMARCC1, SMARCD1, SMARCD2, SMARCD3, SMC4, SMC6, SMCHD1, SMDT1, SMG1, SMG5, SMG6, SMG9, SMIM1, SMIM11, SMIM13, SMIM14, SMIM15, SMIM20, SMIM22, SMIM5, SMIM7, SMIM8, SMN1,
SMNDC1, SMO, SMOC1, SMOC2, SMOX, SMPD3, SMPDL3A, SMTN, SMU1, SMURF1, SMURF2, SMYD1, SMYD2, SMYD4, SNAI1, SNAI2, SNAI3, SNAP25, SNAP29, SNAP47, SNAPC1, SNAPC3, SNAPC4, SNAPIN, SNCG,
SND1, SNHG3, SNHG5, SNHG6, SNIP1, SNN, SNORA2B, SNORA31, SNORD110, SNORD2, SNORD32A, SNORD37, SNORD38A, SNORD43, SNORD45C, SNORD49A, SNORD49B, SNORD55, SNORD58B, SNORD65, SNORD72, SNORD83B, SNORD87, SNRNP27, SNRNP40,
SNRPA, SNRPA1, SNRPC, SNRPD1, SNRPD2, SNRPD3, SNTA1, SNTB1, SNX1, SNX10, SNX11, SNX12, SNX13, SNX16, SNX17, SNX18, SNX19, SNX2, SNX24, SNX25, SNX27, SNX3, SNX30, SNX32, SNX33,
SNX5, SNX7, SNX8, SNX9, SOAT1, SOBP, SOCS1, SOCS2, SOCS3, SOCS5, SOCS6, SOCS7, SOD1, SOD2, SORBS1, SORCS2, SORT1, SOS1, SOST, SOWAHC, SOX11, SOX12, SOX4, SOX8, SOX9,
SP1, SP3, SPAG4, SPAG5, SPAG9, SPARC, SPART, SPAST, SPATA1, SPATA32, SPATA6, SPCS3, SPECC1L, SPEN, SPG11, SPG21, SPG7, SPHK2, SPICE1, SPINK4, SPIRE1, SPIRE2, SPNS2, SPOCK2, SPOP,
SPOUT1, SPPL2A, SPPL3, SPR, SPRED1, SPRED2, SPRING1, SPRTN, SPRY1, SPRY2, SPRY4, SPRYD3, SPRYD4, SPRYD7, SPSB1, SPSB2, SPSB4, SPTAN1, SPTB, SPTLC1, SPTSSA, SPTY2D1, SQLE, SQSTM1, SRD5A1,
SRD5A3, SREBF1, SREBF2, SREK1IP1, SRF, SRGAP3, SRL, SRM, SRP14, SRP19, SRP68, SRP9, SRPK1, SRPK3, SRR, SRRD, SRRM2, SRSF1, SRSF10, SRSF11, SRSF2, SRSF3, SRSF4, SRSF5, SRSF6,
SRSF7, SRXN1, SS18L1, SS18L2, SSB, SSBP1, SSBP2, SSBP3, SSBP4, SSC5D, SSH1, SSH2, SSNA1, SSPN, SSRP1, SSU72, SSX2IP, ST13, ST3GAL1, ST3GAL2, ST3GAL3, ST3GAL4, ST3GAL5, ST6GAL1, ST6GALNAC4,
ST6GALNAC6, ST7L, STAC3, STAG1, STAM, STAM2, STAMBPL1, STARD13, STARD3, STARD5, STARD6, STARD7, STAT1, STAT3, STAT5A, STAU1, STC2, STEAP1, STEAP2, STIM1, STIM2, STIMATE, STK10, STK11, STK17B,
STK25, STK3, STK35, STK36, STK38L, STK39, STK4, STK40, STKLD1, STMN1, STMN2, STMN4, STOM, STOML1, STOML2, STON2, STOX1, STRADB, STRAP, STRIP2, STRN, STRN3, STUB1, STX11, STX12,
STX16, STX17, STX18, STX2, STX4, STX7, STX8, STXBP1, STXBP3, STXBP5, STXBP5L, STYX, STYXL2, SUB1, SUCLA2, SUCLG1, SUCO, SUDS3, SUFU, SUGP1, SUGP2, SULF1, SULT2B1, SUMO3, SUN1,
SUN2, SUOX, SUPT16H, SUPT4H1, SUPT5H, SUPT6H, SURF4, SURF6, SUSD3, SUSD6, SUV39H2, SVBP, SVIL, SVOP, SYAP1, SYDE1, SYDE2, SYNC, SYNCRIP, SYNE3, SYNGR1, SYNGR2, SYNGR4, SYNJ1, SYNJ2,
SYNPO, SYNPO2, SYNPO2L, SYNRG, SYPL1, SYPL2, SYS1, SYT12, SYT13, SYT17, SYT3, SYTL1, SYVN1, SZRD1, TAB1, TAB2, TAC4, TACC3, TACO1, TADA1, TADA2B, TADA3, TAF11, TAF12, TAF15,
TAF1C, TAF2, TAF3, TAF4, TAF4B, TAF5, TAF5L, TAF6L, TAF9, TALDO1, TAMALIN, TAMM41, TANC1, TANC2, TANGO2, TANGO6, TAOK1, TAOK2, TAOK3, TAPBP, TARBP1, TARBP2, TARDBP, TARS1, TARS2,
TARS3, TAS1R1, TASP1, TATDN1, TATDN2, TATDN3, TBC1D1, TBC1D10A, TBC1D10B, TBC1D10C, TBC1D13, TBC1D15, TBC1D19, TBC1D20, TBC1D22A, TBC1D22B, TBC1D23, TBC1D24, TBC1D31, TBC1D32, TBC1D4, TBC1D7, TBC1D8, TBC1D9, TBC1D9B,
TBCA, TBCB, TBCC, TBCD, TBCEL, TBCK, TBK1, TBL1X, TBL1XR1, TBL2, TBL3, TBP, TBPL1, TBX10, TBX15, TBX18, TBX19, TBX2, TCAP, TCEA1, TCEA3, TCEANC2, TCF12, TCF25, TCF4,
TCF7, TCF7L1, TCN2, TCP1, TCP11L1, TCTN3, TDP2, TDRD9, TEAD1, TEAD2, TEAD4, TECPR1, TEDC1, TEF, TEFM, TEKT5, TEKTIP1, TELO2, TENM4, TENT2, TENT4A, TENT4B, TENT5A, TENT5B, TENT5C,
TEP1, TEPSIN, TERF1, TESC, TESK1, TESK2, TET3, TEX14, TEX2, TEX26, TEX261, TEX264, TFAM, TFAP4, TFB1M, TFB2M, TFCP2, TFDP1, TFDP2, TFEB, TFG, TFIP11, TFRC, TGFB2, TGFB3,
TGFBR1, TGFBR2, TGFBRAP1, TGIF1, TGIF2, TGM2, TGOLN2, TGS1, THAP1, THAP11, THAP12, THAP2, THAP3, THAP4, THAP6, THAP7, THBS1, THEM4, THEM6, THNSL1, THOC1, THOC5, THOC7, THOP1, THPO,
THRA, THRAP3, THRSP, THSD7A, THUMPD1, THUMPD2, THUMPD3, TIAL1, TIAM1, TIAM2, TIGAR, TIGD2, TIGD5, TIMCC, TIMM10B, TIMM13, TIMM22, TIMM29, TIMM44, TIMM9, TIMP2, TINF2, TIPARP, TIPRL, TIRAP,
TJAP1, TJP1, TJP3, TKFC, TKT, TLCD1, TLCD3A, TLE1, TLE2, TLE3, TLE4, TLE5, TLK1, TLK2, TLN1, TLNRD1, TM2D2, TM2D3, TM6SF1, TM7SF2, TM7SF3, TM9SF1, TM9SF2, TM9SF3, TMA16,
TMBIM1, TMBIM4, TMBIM6, TMC6, TMC8, TMCC1, TMCC2, TMCC3, TMCO1, TMCO6, TMED1, TMED3, TMED4, TMED7, TMED9, TMEFF1, TMEFF2, TMEM101, TMEM102, TMEM106B, TMEM106C, TMEM109, TMEM11, TMEM116, TMEM117,
TMEM119, TMEM120B, TMEM123, TMEM126A, TMEM126B, TMEM127, TMEM129, TMEM131, TMEM131L, TMEM132A, TMEM134, TMEM135, TMEM140, TMEM143, TMEM147, TMEM14C, TMEM150A, TMEM151A, TMEM158, TMEM165, TMEM167A, TMEM167B, TMEM168, TMEM17, TMEM170A,
TMEM170B, TMEM175, TMEM182, TMEM183A, TMEM184B, TMEM185A, TMEM185B, TMEM191C, TMEM198, TMEM198B, TMEM200A, TMEM201, TMEM203, TMEM208, TMEM210, TMEM214, TMEM216, TMEM217, TMEM221, TMEM222, TMEM229B, TMEM231, TMEM234, TMEM235, TMEM238,
TMEM240, TMEM245, TMEM25, TMEM250, TMEM256, TMEM260, TMEM268, TMEM37, TMEM38A, TMEM38B, TMEM39B, TMEM40, TMEM41A, TMEM42, TMEM43, TMEM59, TMEM60, TMEM62, TMEM63B, TMEM64, TMEM65, TMEM68, TMEM79, TMEM80, TMEM86A,
TMEM87B, TMEM9, TMEM91, TMEM97, TMEM98, TMEM9B, TMF1, TMIE, TMOD1, TMOD3, TMPO, TMPPE, TMSB10, TMSB4X, TMTC4, TMUB1, TNC, TNF, TNFAIP1, TNFAIP2, TNFRSF10B, TNFRSF11B, TNFRSF12A, TNFRSF13C, TNFRSF1A,
TNFRSF1B, TNFRSF21, TNFSF15, TNFSF9, TNIK, TNIP1, TNIP2, TNK2, TNKS2, TNNC1, TNNC2, TNNI1, TNNI2, TNNT1, TNNT2, TNNT3, TNPO1, TNPO3, TNRC6B, TNS2, TNS3, TOB1, TOB2, TOLLIP, TOM1,
TOM1L2, TOMM20, TOMM22, TOMM40, TOMM6, TONSL, TOP1, TOP1MT, TOP3B, TOP6BL, TOR1AIP1, TOR1AIP2, TOR2A, TOR3A, TOX2, TOX4, TP53I13, TP53INP1, TP53INP2, TP53RK, TPCN1, TPD52L1, TPD52L2, TPGS2, TPH2,
TPI1, TPK1, TPM1, TPM2, TPM4, TPMT, TPP2, TPPP, TPPP3, TPR, TPRA1, TPRG1L, TPRN, TPT1, TRA2A, TRABD, TRADD, TRAF3, TRAF3IP2, TRAF4, TRAF5, TRAF6, TRAFD1, TRAK2, TRAM1,
TRAM1L1, TRAP1, TRAPPC1, TRAPPC10, TRAPPC12, TRAPPC13, TRAPPC2L, TRAPPC3, TRAPPC8, TRAPPC9, TRDMT1, TRERF1, TRHDE, TRIAP1, TRIB1, TRIB3, TRIM11, TRIM13, TRIM16, TRIM2, TRIM23, TRIM25, TRIM26, TRIM27, TRIM28,
TRIM3, TRIM33, TRIM35, TRIM37, TRIM39, TRIM41, TRIM44, TRIM46, TRIM47, TRIM54, TRIM55, TRIM62, TRIM63, TRIM65, TRIM67, TRIM72, TRIM8, TRIO, TRIP11, TRIP12, TRIP13, TRIQK, TRIR, TRIT1, TRMO,
TRMT1, TRMT10A, TRMT10C, TRMT112, TRMT2A, TRMT44, TRMT5, TRMT61B, TRMU, TRNAU1AP, TROAP, TRPC2, TRPM4, TRPM7, TRPS1, TRPT1, TRPV2, TRPV3, TRRAP, TRUB1, TRUB2, TSC1, TSC2, TSC22D1, TSC22D2,
TSC22D4, TSEN15, TSEN2, TSEN54, TSFM, TSGA10, TSHZ1, TSKU, TSLIG2, TSLIG3A, TSN, TSNAX, TSPAN12, TSPAN14, TSPAN15, TSPAN17, TSPAN18, TSPAN2, TSPAN3, TSPAN32, TSPAN33, TSPAN4, TSPAN5, TSPO, TSPYL1,
TSPYL4, TSPYL5, TSR1, TSSK6, TSTD2, TTC1, TTC12, TTC13, TTC14, TTC16, TTC17, TTC19, TTC21A, TTC21B, TTC28, TTC32, TTC39B, TTC39C, TTC4, TTC7A, TTC7B, TTC9, TTC9C, TTF1, TTK,
TTL, TTLL11, TTLL12, TTLL4, TTLL5, TTLL7, TTN, TTPAL, TTYH2, TUBA1A, TUBA1B, TUBA1C, TUBA4A, TUBB, TUBB2A, TUBB2B, TUBB3, TUBB4B, TUBB6, TUBD1, TUBG1, TUBGCP3, TUBGCP6, TUFM, TULP4,
TUSC1, TUSC2, TUSC3, TUT7, TVP23B, TWF1, TWF2, TWIST2, TWNK, TWSG1, TXLNA, TXLNB, TXN, TXN2, TXNDC12, TXNDC15, TXNDC16, TXNDC5, TXNDC9, TXNIP, TXNL1, TXNL4A, TXNRD1, TXNRD2, TYK2,
TYSND1, TYW3, TYW5, U2AF1, U2SURP, UACA, UAP1L1, UBA2, UBA3, UBA5, UBA52, UBA6, UBAC1, UBAC2, UBALD1, UBAP2, UBASH3B, UBC, UBE2B, UBE2C, UBE2D1, UBE2D2, UBE2D3, UBE2E2, UBE2F,
UBE2G1, UBE2G2, UBE2H, UBE2I, UBE2J1, UBE2J2, UBE2K, UBE2N, UBE2O, UBE2Q1, UBE2QL1, UBE2R2, UBE2V1, UBE2W, UBE2Z, UBE3A, UBE3C, UBE3D, UBFD1, UBIAD1, UBL3, UBL5, UBLCP1, UBN1, UBP1,
UBQLN1, UBQLN2, UBQLN4, UBR2, UBR4, UBR5, UBR7, UBTD1, UBTD2, UBTF, UBXN1, UBXN2B, UBXN4, UBXN6, UBXN8, UCHL5, UCK1, UCK2, UCN, UCN2, UCP2, UCP3, UEVLD, UFL1, UFSP1,
UFSP2, UGCG, UGGT1, UGGT2, UGP2, UHMK1, ULK1, ULK2, ULK3, UNC119, UNC13A, UNC45A, UNC45B, UNC5B, UNC93B1, UNG, UNK, UPF1, UPF3A, UPP1, UPRT, UQCC1, UQCC2, UQCC3, UQCC4,
UQCC6, UQCRC2, UQCRFS1, URGCP, UROD, UROS, USB1, USF1, USF2, USO1, USP1, USP10, USP12, USP13, USP14, USP15, USP16, USP18, USP2, USP20, USP21, USP22, USP24, USP27X, USP28,
USP30, USP32, USP34, USP36, USP4, USP40, USP42, USP43, USP46, USP47, USP48, USP49, USP6NL, USP8, USP9X, USPL1, UST, UTP11, UTP14C, UTP15, UTP18, UTP23, UTP25, UTP3, UTS2R,
UVSSA, VAC14, VAMP1, VAMP2, VAMP4, VAMP5, VAMP8, VANGL1, VANGL2, VAPA, VAPB, VARS1, VARS2, VASH2, VASN, VASP, VAT1, VAV2, VAV3, VBP1, VCAN, VCF1, VCL, VCP, VCPIP1,
VCPKMT, VDAC2, VEGFA, VEGFB, VEGFC, VEZF1, VEZT, VGLL3, VGLL4, VIM, VIPAS39, VKORC1, VLDLR, VMA21, VMA22, VMAC, VMP1, VPREB1, VPS13A, VPS13B, VPS13C, VPS16, VPS18, VPS26A, VPS26C,
VPS28, VPS33A, VPS35, VPS36, VPS37A, VPS37B, VPS37D, VPS45, VPS4A, VPS51, VPS52, VPS53, VPS54, VPS8, VPS9D1, VRK2, VSIR, VTA1, VTI1A, VTI1B, VWA1, VWA2, VWA8, VWC2, VWC2L,
WAC, WAPL, WARS1, WARS2, WASF1, WASF2, WASHC1, WASHC4, WASHC5, WASL, WBP1, WBP1L, WBP2, WBP4, WDFY1, WDFY2, WDPCP, WDR1, WDR12, WDR13, WDR18, WDR20, WDR25, WDR26, WDR27,
WDR33, WDR36, WDR37, WDR4, WDR41, WDR43, WDR44, WDR45B, WDR47, WDR5, WDR53, WDR55, WDR59, WDR6, WDR62, WDR7, WDR70, WDR73, WDR76, WDR77, WDR89, WDR90, WDSUB1, WDTC1, WFDC1,
WFS1, WHAMM, WHRN, WIPI1, WIPI2, WNK1, WNT1, WNT10A, WNT10B, WNT4, WNT6, WNT7B, WNT9A, WRN, WRNIP1, WSB1, WSB2, WTAP, WWC2, WWOX, WWP1, WWP2, WWTR1, XAF1, XBP1,
XIRP1, XKR7, XKR8, XPA, XPC, XPNPEP1, XPNPEP2, XPNPEP3, XPO4, XPO6, XPOT, XRCC1, XRCC4, XRCC6, XRN1, XTBD1, XXYLT1, YAE1, YAF2, YAP1, YARS1, YARS2, YBEY, YBX1, YBX3,
YDJC, YEATS2, YIF1B, YIPF2, YIPF4, YIPF6, YKT6, YLPM1, YME1L1, YOD1, YPEL1, YPEL2, YPEL3, YPEL4, YPEL5, YRDC, YTHDC1, YTHDC2, YTHDF2, YTHDF3, YWHAB, YWHAE, YWHAG, YWHAH, YWHAQ,
YWHAZ, YY1, ZBED4, ZBP1, ZBTB10, ZBTB11, ZBTB12, ZBTB14, ZBTB18, ZBTB2, ZBTB21, ZBTB26, ZBTB39, ZBTB4, ZBTB40, ZBTB41, ZBTB42, ZBTB43, ZBTB44, ZBTB46, ZBTB48, ZBTB49, ZBTB7B, ZBTB7C, ZBTB8A,
ZBTB9, ZC2HC1A, ZC2HC1C, ZC3H10, ZC3H12A, ZC3H12B, ZC3H12C, ZC3H14, ZC3H15, ZC3H3, ZC3H6, ZC3H7A, ZC3H7B, ZC3HAV1, ZC3HAV1L, ZCCHC14, ZCCHC17, ZCCHC2, ZCCHC24, ZCCHC4, ZCCHC9, ZCRB1, ZDHHC1, ZDHHC12, ZDHHC13,
ZDHHC14, ZDHHC16, ZDHHC17, ZDHHC18, ZDHHC21, ZDHHC24, ZDHHC3, ZDHHC6, ZDHHC7, ZDHHC8, ZEB1, ZER1, ZFAND3, ZFAND4, ZFAT, ZFC3H1, ZFHX2, ZFHX3, ZFHX4, ZFP1, ZFP14, ZFP28, ZFP3, ZFP30, ZFP36,
ZFP36L1, ZFP36L2, ZFP41, ZFP57, ZFP62, ZFP69, ZFP82, ZFP91, ZFPL1, ZFPM1, ZFPM2, ZFTRAF1, ZFYVE16, ZFYVE19, ZFYVE27, ZHX1, ZHX2, ZHX3, ZIC1, ZKSCAN8, ZMAT1, ZMAT3, ZMIZ1, ZMIZ2, ZMPSTE24,
ZMYM2, ZMYM4, ZMYND10, ZMYND11, ZMYND19, ZNF106, ZNF12, ZNF143, ZNF148, ZNF169, ZNF174, ZNF18, ZNF184, ZNF202, ZNF205, ZNF219, ZNF248, ZNF250, ZNF251, ZNF267, ZNF276, ZNF277, ZNF280B, ZNF280D, ZNF282,
ZNF292, ZNF319, ZNF32, ZNF322, ZNF326, ZNF335, ZNF341, ZNF354B, ZNF367, ZNF382, ZNF384, ZNF395, ZNF397, ZNF398, ZNF407, ZNF410, ZNF438, ZNF445, ZNF446, ZNF451, ZNF474, ZNF48, ZNF483, ZNF496, ZNF503,
ZNF513, ZNF516, ZNF518A, ZNF519, ZNF521, ZNF526, ZNF560, ZNF563, ZNF566, ZNF580, ZNF593, ZNF597, ZNF598, ZNF605, ZNF609, ZNF622, ZNF623, ZNF638, ZNF639, ZNF646, ZNF655, ZNF664, ZNF667, ZNF668, ZNF669,
ZNF688, ZNF703, ZNF704, ZNF706, ZNF707, ZNF710, ZNF717, ZNF746, ZNF76, ZNF761, ZNF768, ZNF770, ZNF771, ZNF777, ZNF780A, ZNF786, ZNF787, ZNF800, ZNF827, ZNF839, ZNF846, ZNF91, ZNF93, ZNFX1, ZNG1A,
ZNHIT2, ZNHIT6, ZNRF2, ZRANB2, ZRANB3, ZSCAN10, ZSWIM7, ZSWIM8, ZW10, ZXDC, ZYG11B, ZYX, ZZEF1, ZZZ3
